Organism: Homo sapiens
Source: Harmonizome
Sets of proteins targeted by drugs by data aggregation

APCS (DEZAMIZUMAB)
CCR5 (APLAVIROC)
ACE (MOEXIPRIL HYDROCHLORIDE)
CHRM5, CHRM4, CHRM2, CHRM3, CHRM1, AR (BRUCINE; A monoterpenoid indole alkaloid that has formula C23H26N2O4. (Chemical Entities of Biological Interest Ontology, CHEBI_3193))
APOBEC3A, SLC5A7, APOBEC3G, EHMT2 (CHEMBL:CHEMBL589421)
CRHR1 (R121919)
BACE1 (OXAZINE 89)
P2RY14 (UDP N-ACETYL-GLUCOSAMINE)
AR (CALCIUM PANTOTHENATE)
KAT2B, EP300, CREBBP (CHEMBL:CHEMBL1797708)
FDFT1 (NB-598)
NR1H4, PPARD, ESR1, AR (HYDRAMETHYLNON; A member of the class of hydrazones that is used as an insecticide for control of ants and cockroaches. (Chemical Entities of Biological Interest Ontology, CHEBI_2630))
ADRB2 (OLODATEROL HYDROCHLORIDE)
BACE1 (KURARINONE)
PDPK1, CHEK1, GSK3B, CDK2, KDR (BX-912)
IL10, IL17A, ADRB2, ADRB1, CYP2C19, CYP2D6 (FORMOTEROL FUMARATE)
HTR4 (DA-6886)
AOC3 (PXS-4681A)
ADRA2B, ADRA2A, ADRA2C (FADOLMIDINE HYDROCHLORIDE)
ADORA2A, ADORA2B (ETRUMADENANT)
PDK3, PDK4, PDK2, PDK1 (VER-246608)
AVPR1B, OXTR, AVPR2, AVPR1A (D[CHA4]AVP)
ACHE (RADIOSENSITIZING AGENT)
APEX1, KCNH2 (DEXPROPRANOLOL HYDROCHLORIDE)
TACR1 (ROLAPITANT HYDROCHLORIDE)
ALOX15 (GAVESTINEL SODIUM)
SMAD3, ATXN2, IDH1, NFE2L2 (ENNIATIN B)
THRB, GLP1R, NFE2L2, AR (OXYCARBOXIN)
ADRA1B, ADRA1D, ADRA1A (A-119637)
FAAH2, GNAS, FAAH, TARDBP, ATAD5, NFE2L2 (JNJ1661010)

Collection: DGIdb Drug Targets 2026
